Organism: Homo sapiens
Source: ChEA3 tissue library, hematopoietic
Content: genes co-expressed with the factor in samples of this tissue

Co-expressed genes (300):
RP11-432F4.2, RP11-38O14.6, RP11-485M7.1, ALPK2, RP11-259F16.3, RP11-1221G12.2, LEAP2, SKIL, RPL36AP13, ETV3L, VMP1, JAK3, RGPD5, LAMP3, CRLF2, TOR1AIP2, IDO1, ANKRD28, MMP7, AC092646.2, RPL23AP32, NOL4L, NR4A3, NT5CP1, NAT1,
CCR7, CCL19, C1orf56, ITGB8, ZNF10, TRO, CD83, RP11-973N13.2, PPP1CB, RP11-934B9.3, RP11-77P16.3, CXCL13, RP11-927P21.7, SUMO1P3, NANOGP9, MIDEAS, SERPINB7, CD274, ID2, UBD, SGCZ, RP11-475E11.2, DOCK5, IL4I1, PIGR,
RPS15AP24, LAD1, CYCSP52, CXCL16, NANOGP7, CFB, BIRC3, NFIB, CCL22, RGPD6, MMP12, LRRC75A, INSM1, TRAF1, RP11-465I4.3, PROC, S100A16, AF165138.7, S100B, PTGS2, ARPC2, WI2-2118C23.2, GNAI3, PXT1, NT5CP2,
FNIP1, PTBP2, RHOF, ARNT, EBI3, PZP, SLC7A11, COXFA4L3, RP11-277E18.2, SH2B3, SUSD6, FDXACB1, PSMB4, SLC2A3, MLLT3, RAMP1, PEBP4, TSC22D2, HLA-W, NR4A2, CDS2, ZNF816-ZNF321P, TXNDC16, CXCL5, MSC,
WDR93, ADAMDEC1, CD109, CFI, IFITM3, SPMIP2, KLF10, GPR150, RP3-425P12.4, BEST4, CARMIL1, ATXN1, MCTP1, TM4SF1, NANOGNB, BTBD19, KDF1, HS3ST3A1, LYPD8, RPL23AP3, GBP1, VWA5A, TIPARP, AC013429.5, PLCB4,
LEPROTL1, LLNLF-187D8.1, PZP2P, SLCO1B3, PAQR7, SLC26A9, CDKN1A, LZTS1, PLA2G7, HES1, PPP1R3B, GPR183, IAH1, TMEM150A, LUZP1, RGS22, SUMO1, CCL7, FAM43A, RASGEF1B, CSMD3, HCG4P7, RP11-544M22.13, IL6ST, MLXIPL,
RC3H1, CTC-543D15.1, SGMS2, MRPL9, MFAP2, HLA-DRB5, TXN, LRRTM2, IKZF4, BHLHE40, TMSB4XP4, DPYSL2, KASH5, CCL2, NR5A1, HIF1A, PROX2, AC010240.2, SET, RP11-574K11.31, SPTBN1, FIGN, ZNF438, ZNF331, SYNGR2,
HLA-DQB1, TC2N, ETF1, DACT3, SRGAP2B, AL645728.1, TMEM196, ERN2, TMEM191C, GCGR, RP11-617J18.1, FYTTD1, CD86, NOS2P3, ALDH2, GAN, PTK2, CTNS, EPHA1, CBR3, RPL23, CYRIA, RP11-156J23.1, EEIG2, CFTR,
HOXB6, IGSF1, LIAS, FAM3B, SNAI1, NCCRP1, LRRC37A13P, BMP7, GJB2, AC007969.4, DOK6, BROX, CTNND1, RPL17P40, TNNI3K, NDE1P2, MMEL1, KCNMB1, LDHAP4, NDRG3, SULT1A4, DUTP2, TRIM26, SH3BGRL3, KRT19P2,
LRRC74B, CTC-235G5.2, TAPBP, ATP6V1G1P7, ZNFX1, PPP3CA, SLC25A42, ADAM28, SLC1A2, RP1-179N16.3, CCL8, GRK7, H3P6, HLA-H, POPDC1, CHMP1B, SRGAP2, CSF2RA, HTR2A, CXCL1, TACC1, ZMAT5, FAM186A, GOLIM4, MCOLN3,
VMO1, CCND2, HAPLN3, APPL2, WTAP, CHRAC1, PDPN, AC069542.1, HS6ST1, OR6R1P, DNAAF3, ZNF223, MKRN9P, C2orf68, CCDC38, IL2RA, HLA-DRB6, PPP2R5C, PTCHD4, RPL23AP93, LORICRIN, CD80, FAM216B, OLFM3, SLC25A32,
PCBD1, SLC2A14, FABP5P7, PXDC1, ADGRL3, RASL10B, GADD45B, PTP4A2P1, GOLGA6L7, SLC35E4, RP11-2G1.2, CLIC6, SNRPGP18, ZNF830, PEAR1, AP000857.2, ADAT2, RAP2C, S1PR3, HTATIP2, PRDX1, ADAMTS7P4, AC012454.4, ZNF845, RASSF9

Transcription factor: ETV3 (ETS variant transcription factor 3)
